# Pure Red-Cell Aplasia

Organism: Homo sapiens
Source: DisGeNET, all sources
Class: Disease or Syndrome

Score 0.1 to 0.3 (3):
- HAMP (hepcidin antimicrobial peptide)
- TP53 (tumor protein p53)
- EPO (erythropoietin)

Score below 0.1, mostly text-mined (45):
- ABO (ABO, alpha 1-3-N-acetylgalactosaminyltransferase and alpha 1-3-galactosyltransferase)
- RPS19 (ribosomal protein S19)
- HLA-DRB1 (major histocompatibility complex, class II, DR beta 1)
- STAT3 (signal transducer and activator of transcription 3)
- AR (androgen receptor)
- AIRE (autoimmune regulator)
- KLK3 (kallikrein related peptidase 3)
- BCR (BCR activator of RhoGEF and GTPase)
- BRCA1 (BRCA1 DNA repair associated)
- BRCA2 (BRCA2 DNA repair associated)
- MS4A1 (membrane spanning 4-domains A1)
- CD38 (CD38 molecule)
- EGR1 (early growth response 1)
- EPOR (erythropoietin receptor)
- ESR1 (estrogen receptor 1)
- FANCF (FA complementation group F)
- HLA-DQB1 (major histocompatibility complex, class II, DQ beta 1)
- IL4 (interleukin 4)
- MLH1 (mutL homolog 1)
- MSR1 (macrophage scavenger receptor 1)
- PLAG1 (PLAG1 zinc finger)
- PROS1 (protein S)
- RNASEL (ribonuclease L)
- RPS17 (ribosomal protein S17)
- RPS24 (ribosomal protein S24)
- TRIM21 (tripartite motif containing 21)
- RO60 (Ro60, Y RNA binding protein)
- HNF1B (HNF1 homeobox B)
- TRBV20OR9-2 (T cell receptor beta variable 20/OR9-2 (non-functional))
- THM (thymoma)
- NR2C2 (nuclear receptor subfamily 2 group C member 2)
- PCAP (predisposing for prostate cancer)
- CBX4 (chromobox 4)
- NPEPPS (aminopeptidase puromycin sensitive)
- HPCX (hereditary prostate cancer, X-linked)
- CHEK2 (checkpoint kinase 2)
- FLVCR1 (FLVCR choline and heme transporter 1)
- PSAT1 (phosphoserine aminotransferase 1)
- LRP1B (LDL receptor related protein 1B)
- KRT20 (keratin 20)
- SULF2 (sulfatase 2)
- ELAC2 (elaC ribonuclease Z 2)
- PALB2 (partner and localizer of BRCA2)
- JAZF1 (JAZF zinc finger 1)
- TEC (tec protein tyrosine kinase)

UMLS: C0034902
